# Hyperactivity MP:0001399

Organism: Mus musculus
Source: Enrichr library MGI Mammalian Phenotype Level 4 2024
Set type: genes associated with a phenotype
Resource: http://www.informatics.jax.org/

Genes (834):
Aacs, Aadat, Aak1, Aatf, Abca2, Abcd2, Abhd11, Abhd8, Acadsb, Ace, Acer1, Ackr5, Acot13, Acsf2, Actl6b, Actr8, Actrt3, Adad2, Adam20, Adck2, Adck5, Adcy1, Adcy3, Adcyap1, Adgrb2,
Adgrl3, Adgrv1, Adnp2, Adra2a, Afg1l, Afmid, Ago1, Agrp, Ajap1, Ak4, Akr1d1, Akt1, Aktip, Aldh1a3, Aldoc, Alg8, Alkal2, Amigo1, Angptl1, Ankfn1, Ano2, Ano4, Ano8, Antkmt, Ap1g1,
Ap2a1, Ap2b1, Ap3b2, Ap3d1, Ap3s2, Ap4e1, Apaf1, Aph1a, Apobec1, Appl1, Arap3, Arhgef11, Arid4b, Arih1, Arl6ip1, Arrdc3, Arsa, Arvcf, Arx, Aspa, Tat, Atf2, Atp1a3, Atp1b3, Atp2b3,
Atp6v0b, Atp6v1g2, Atp9a, Atxn2, AU040320, B3galt2, B4gat1, Bace1, Bach2, Basp1, Bbs4, Bcl9, Bclaf1, Bdnf, Bex4, Bloc1s6, Bmp4, Bola1, Braf, Brca1, Brinp1, Brinp2, Brip1, Btg2, Bzw1,
Bzw2, C16ORF89, C1ql3, C1qtnf1, C2cd3, C7, Cabp4, Hpca, Cacna1b, Cacna1f, Cacna1g, Cacna2d3, Cacna2d4, Cacng2, Cadps2, Calm1, Camk2a, Camk2b, Capn10, Cbarp, Cbx4, Ccdc120, Ccdc28a, Cchcr1, Cckar,
Cckbr, Ccl26, Ccnd2, Ccny, Ccr6, Ccsap, Cd276, Cdc37, Cdh11, Cdh13, Cdh18, Cdh2, Cdh23, Cdip1, Cdk17, Cdk4, Cdk5r1, Cdkl5, Celf4, Cenpo, Cers1, Ces1g, Ces5a, Cfap69, Chat,
Chd3, Chd7, Chn1, Chrd, Chrdl1, Chrm4, Chrnb2, Chrnb3, Chtf18, Cic, Ciz1, Clasp1, Clcn3, Cldn11, Cldn12, Clec3a, Clic5, Clk2, Clock, Clptm1l, Cnih2, Cnnm2, Cnot10, Cnot3, Cnr1,
Col18a1, Comt, Cops7a, Coro1a, Cpe, Cracd, Creb3, Crebrf, Crem, Cryzl1, Csnk1g1, Cstb, Ctdsp1, Cul3, Cxcl1, Cxcl5, Cxxc4, Cyb5d1, Cyfip2, Cyp4v3, Dapk3, Dbn1, Dcaf10, Ddb1, Ddr1,
Defb1, Dgat1, Dgkb, Dgke, Dgkh, Dipk1c, Disc1, Dkk3, Dlgap1, Dll1, Dmbx1, Dmwd, Dnaaf4, Dnah2, Dnaja1, Dnajb5, Dnajb9, Dnajc28, Dnase1l2, Dpf1, Dpyd, Drd1, Drd3, Dsc3, Dtx3l,
Dusp15, Dusp18, Dync1li2, Dzip1l, Ecpas, Eef1b2, Efna2, Efna5, Efr3b, Egfl8, Ehmt2, Eid2, Eif1b, Eif2s2, Eif4a2, Eif4g2, Elavl4, Elfn1, Elfn2, Elmod1, Elmod3, Emilin3, En2, Ensa, Epb41l1,
Epha3, Ephb2, Eps15l1, Erap1, Erbb4, Esr1, Esrp1, Esrra, Etv4, Ewsr1, Exoc6, Fam120a, Fbxo11, Fbxo30, Fbxo41, Fdxacb1, Fezf2, Fgf3, Fgf9, Fmo3, Fmr1, Fndc4, Folh1, Fos, Foxd2,
Foxe3, Foxi1, Foxo1, Foxp1, Frmd5, Frrs1l, Fscb, Fscn1, Fto, Ftsj1, Fxr2, Fyco1, Fzd2, Gabra2, Gabra3, Gabrb3, Gabrg2, Gal3st1, Galnt12, Garre1, Gfi1, Ghrhr, Git1, Glra1, Glycam1,
Gmppa, Gnao1, Gnas, GNAS-AS1, Gnb1, Gnb2, Gnb4, Gnpat, Gpat3, Gpd1l, Gpr137, Gpr153, Gpr173, Gpr21, Gpr22, Gpr50, Gpr61, Gpr83, Gpr88, Gpx6, Gria1, Grid2, Grik1, Grik3, Grin1,
Grm6, Grm7, Grxcr1, Gsg1l, Gsk3a, Gtf2ird1, Gtpbp2, GULOP, H1f10, Hcar1, Hddc2, Hdgfl3, Hip1, Hirip3, Hivep2, Hmbs, Hmcn1, Hmg20a, Hmx2, Hmx3, Hook3, Hpse2, Hs3st5, Hsd17b11, Hspb8,
Htr1b, Htr2c, Htt, Idh3b, Ier5l, Igf2bp1, Iglon5, Igsf11, Igsf9b, Ilk, Impa1, Ing2, Inhbb, Insyn2b, Irf3, Itgb1, Itsn2, Iws1, Jak3, Jakmip2, Jpt1, Jun, Kalrn, Kansl1, Kbtbd7,
Kcnab2, Kcnb1, Kcnb2, Kcnc1, Kcnc3, Kcnd3, Kcne1, Kcnf1, Kcnh1, Kcnh3, Kcnip3, Kcnj3, Kcnj6, Kcnmb4, Kcnq1, Kcnq3, Kcnt1, Kctd9, Kdm3a, Khdrbs3, Kif13a, Kif1b, Kif26b, Kif2a, Kif3c,
Kifc1, Klf7, Kri1, Krt80, Krtap1-3, Kyat1, Lamtor4, Lclat1, Lcorl, Lemd3, Lgi4, Liat1, Limk1, LINC00643, Lipe, Tbx1, Lmo1, Lmtk3, Lmx1a, Lnpk, Loxl4, Lpar5, Lpar6, Lpcat1, Lrit3,
Lrrc3, Lrrc4, Lrrc41, Lrrc4b, Lrrtm1, Lrrtm2, Lsm1, Macrod2, Mafb, Map6, Map7d1, Mapk15, Mapt, Marco, Masp1, Mast3, Mcoln3, Mecp2, Meis1, Meis3, Mep1b, Mex3b, Mfsd2a, Mgll, Miat,
Mical3, Mid1, Miga1, Milr1, Mir128-2, Mllt3, Mmp16, Mrps22, Msl3, Psap, Mtpap, Mxra8, Myct1, Myl4, Mylip, Mynn, Myo3a, Myo5a, Myo6, Myo7a, Mysm1, Myt1l, Naa25, Nab2, Napb,
Nav1, Nav2, Ncald, Ncoa1, Ncoa2, Ndrg4, Ndufv1, Negr1, Neil2, Neurod1, Neurod2, Nexmif, Nin, Nlgn3, Nmral1, Nobox, Nol4, Nos1ap, Nox3, Npas3, Npas4, Npepps, Npff, Npffr2, Nptn,
Npy1r, Npy6r, Nr1d1, Nr4a2, Nr4a3, Nrg1, Nrros, Nrsn1, Nrxn2, Nsg2, Nsun2, Ntrk2, Nup153, Nwd2, Ogfod3, Ogn, Olig1, Ophn1, Oprd1, Orc6, Otc, Otog, Otogl, Pabir2, Pank4,
Paox, Pard3b, Pate4, Pax5, Pax6, Pcdh10, Pcdh15, Pcdh18, Pcdh9, Pcgf1, Pcgf3, Pcsk5, Pde1a, Pde1b, Pde4c, Pde4dip, Pdxp, Pdzd8, Pepd, Pgbd5, Phf14, Phip, Pign, Pip4k2c, Pitpnc1,
Pitx3, Pla2g2d, Plb1, Plcb1, Plekha3, Plin2, Plin5, Plxna4, Pnck, Pnpla6, Pnpla7, Polr2l, Pou4f3, Pparg, Ppargc1a, Ppfia3, Ppp1r26, Ppp1r9b, Ppp2r2b, Ppp4r2, Prdm14, Prdm8, Prim1, Prkar2b, Prmt8,
Prom2, Prpf6, Prrc2c, Psmc6, Psmg1, Ptchd1, Ptms, Ptp4a3, Ptprf, Ptprg, Ptprk, Ptpru, Pwwp3a, Pxdn, Rab11fip4, Rab31, Rab3gap2, Rab5b, Rab6b, Rac1, Rad18, Ralgapa1, Rap1gap2, Rap2b, Rasgrf1,
Rbck1, Rbm4b, Relch, Rell1, Rer1, Rev3l, Rfxap, Rgs4, Rgs8, Rimklb, Rnf10, Rnf112, Rnf123, Rnf166, Rnf19a, Rnf20, Rogdi, Rpe65, Rrs1, Rsph9, Rtl4, Rxylt1, Ryr3, Sacm1l, Safb2,
Sall3, Samd11, Satb1, Sbf1, Sbspon, Scamp5, Scand1, Scg3, Scg5, Scn1a, Sdk1, Sec14l1, Sec61b, Selenop, Serpinb2, Setd6, Sf3b3, Sp5, Sgip1, Sgsm3, Sh3rf2, Shank2, Shank3, Shisa4, Shisa7,
Shisa9, Shtn1, Sigmar1, Sipa1l1, Sirt2, Ska2, Slain2, Slbp, Slc12a2, Slc18a3, Slc22a3, Slc24a3, Slc25a44, SLC26A10P, Slc26a11, Slc35b4, Slc38a12, Slc38a8, Slc44a1, Slc45a2, Slc4a10, Slc5a5, Slc6a1, Slc6a3, Slc6a4,
Slc6a5, Slc6a6, Slc6a8, Slitrk2, Slitrk6, Smarca2, Smarcad1, Smc3, Smurf1, Snai2, Snap25, Snph, Snx18, Snx22, Sobp, Son, Sox14, Sox21, Sp4, Spag4, Specc1l, Spin1, Sprr1a, Spry4, Spryd3,
Srr, Srsf5, Ssbp2, St3gal5, St7, Steap2, Steap3, Stim2, Stk35, Stmn2, Strbp, Strn3, Stx16, Stx6, Stxbp1, Stxbp5l, Svbp, Syn3, Syncrip, Syngap1, Synm, Syt4, Tacr1, Taf1c, Taf2,
Tafa1, Tanc2, Taok1, Tars3, Tbx10, Tcea2, Tchh, Tecpr2, Tent4a, Tfpi2, Tgds, Tgfb1, Thra, Thrb, Thsd7a, Timm22, Tmem129, Tmem132b, Tmem151b, Tmem184b, Tmem63b, Tmod2, Tomm40, Topors, TP53BP2,
Tppp, Tpte, Trdmt1, Trib2, Trim3, Trip13, Trpm3, Tspan5, Tspan7, Tspyl2, Tspyl4, Ttll10, Tuba1a, Tuba8, Tubb2a, Tubb2b, Tube1, Tubgcp4, Txndc5, Ube2a, Ube2c, Ube2n, Ube3a, Uchl1, Uhrf2,
Unc5c, Unc5cl, Upf3b, Ush1c, Ush1g, Usp2, Usp42, Vgf, Vim, Vkorc1l1, Vldlr, Vsig4, Vti1a, Washc4, Wbp1l, Wbp2, Wdr36, Wdr45, Wdr47, Wdr6, Whrn, Wnk2, Wsb2, Wscd2, Xrcc5,
Ypel3, Zbtb16, Zbtb20, Zbtb4, Zbtb43, Zbtb5, Zc3h7a, Zdhhc17, Zdhhc23, Zdhhc3, Zeb1, Zfhx2, Zfp142, Zfp202, Zfp281, Zfp407, Zfp42, Zfp422, Zfp512, Zfp512b, Zfp536, Zfp629, Zfp641, Zfp804a, Zfyve27,
Zhx3, Zic2, ZNF23, ZNF334, ZNF780A, Zpld1, Zswim6, Zwint, Zzef1
